Organism: Homo sapiens
Source: Enrichr library DepMap WG CRISPR Screens Broad CellLines 2019
Set type: genes whose CRISPR knockout reduces the fitness of a cancer cell line
Resource: https://depmap.org/

Genes (471):
GOLGA8N, UBIAD1, BTF3, ABHD17A, TVP23C, PFAS, DDX39B, ASPM, PPP1R14B, NUDT16L1, MZF1, OVCA2, ABCD3, EIF5AL1, EHBP1L1, ZBTB39, GABPB2, STAG1, CYFIP1, COPS9, BATF3, EP300, BICDL2, CCDC106, FECH,
EGLN1, CTDSP2, PHIP, ZFP36L1, GATAD1, LRRC45, BRD7, GART, CDH5, KRTAP9-4, NPM3, MINDY1, NCLN, WDR88, WDR48, GOLGA6L6, MBTD1, KEAP1, MYB, DDN, CDC42SE1, CEPT1, PRUNE1, PTPN2, BAK1,
MEGF6, YWHAE, FOXK1, CAD, MTRNR2L1, SLC7A1, ATIC, KHNYN, FAM181A, HCFC1R1, SLC68A1, HJV, DHRS4, UMPS, TFAP4, C19orf25, CEP55, MARCHF5, H3C1, PHF23, PTMA, LST1, SPAG5, GON4L, KMT2B,
PPIAL4D, DNAJB12, SMARCD1, H2BC10, VPS52, ZNF85, CLDN6, EHMT2, IKZF1, UBXN7, SEC14L1, CBFB, MORN4, BICRA, ARHGAP19, NDUFS3, KREMEN2, H3C8, RAB4A, KIF15, EAF1, RAB18, LRP8, ALG12, MBNL1,
SLC4A7, VWA1, KNTC1, GET4, DNAJA1, LCMT1, UBE4B, FGFR1OP2, ACOT12, PEX11B, UROS, NAA40, VPS54, NPIPB5, ANKRD52, AIP, ANKHD1, MAPRE1, TAF4, RELA, KRTAP21-1, ENSA, SPNS2, TMX1, E2F3,
ENTREP3, TLCD1, MAPKAPK2, CCNT1, PTPN1, MARCHF9, LSM14A, C6orf15, DEXI, OGA, DUOXA2, KPNA6, HAPLN2, PRAMEF5, CCDC43, INPP5K, HERC2, C10orf95, FMO1, ATXN7L3, YPEL3, MTA2, ZNF696, SLC1A5, TAF5L,
EMSY, SCNM1, ANP32E, PROCA1, CIAO2A, TRIM49C, TRIM9, TMEM167A, STXBP1, SOS1, CCDC137, CHRAC1, CLPB, C17orf58, SIRT1, PRODH, UBE2K, PSME2, EPC1, RRAGA, PEX10, NPIPA5, AQP12B, SLF1, KRT17,
FOXL2, CYLD, BSG, SYT5, ZCWPW2, TLX1NB, NDUFB7, RPP25L, ACLY, SGCA, PTPN7, PBRM1, ABCB10, C10orf88, CTU1, CSDE1, EHMT1, TREML2, USE1, RMI2, TAF1A, FAR1, MYLK2, SCAF4, COG6,
PDZK1IP1, CLPX, DDX50, SLC38A1, PLEKHN1, SLC16A3, H2AC17, ANKRD11, METTL23, HSD11B1L, DCPS, CCND3, RAB1A, SSH1, ZNF24, RREB1, FBXO28, HMBS, OR3A3, IQCF1, RSAD1, RRAGC, MT2A, ZWILCH, PCMTD2,
DLG4, CD2BP2, MRPS30, DNAJB1, LARP1, C16orf86, SLC35G6, WASHC3, UBE2Q1, SLC3A2, DTHD1, SFR1, HTRA2, USP21, PPME1, SMARCA5, OGDH, EGLN2, SNRPA, ZACN, PFDN4, RHOA, DLST, CARD10, DDX17,
CHKA, TRIP13, SMG8, COA5, SYNCRIP, CDK2AP2, IVD, PSMF1, ANKRD17, YWHAZ, PPP2R2A, YME1L1, CASC3, STX4, SPDYE1, PRPF39, CR1L, AIFM2, SMUG1, MCRS1, H4C15, CHTOP, CS, PEDS1, KRTAP10-9,
BAZ1A, HCRTR1, GTSE1, SRSF5, TSC2, ID4, SEMA4G, GPHRA, POLE3, H4C3, ADSS2, API5, LCN10, IER3IP1, FADD, EPC2, DLGAP5, PIAS1, MEX3A, BCL6, TRAPPC2L, QRICH1, NSMCE4A, NAXE, POTEI,
F11R, ACD, SEPHS1, RB1CC1, EFNA3, PPP2R5C, USP17L5, CRYGB, AQP10, UAP1, RPL13A, CYB5B, UBE2C, ZNF506, ARHGAP11A, MDM2, MSRB1, RIF1, GUCA2A, PTGES3, RAMAC, SH3GL1, C8orf33, GTF2IRD2, UNC119,
DMKN, USP19, IRF4, SPRR2G, NKX2-5, HAX1, PDCD6IP, H2BC15, EED, ARID2, SACK1C, ATP5MC2, SPTSSA, PPP1R3E, FPGS, GOLGA6L10, RUNX2, YIPF5, TAF3, ZNF296, MON2, CHD1, DET1, RARRES2, SCYL1,
PAXIP1, GALK1, CCDC144A, CAPNS1, SLC25A1, EIF3J, PIGB, PAICS, CNIH1, MLX, STK40, ZC3H11A, PARN, BRAT1, RPL22L1, FRG2C, ZFP57, CTDSPL2, STAT3, PI4KB, BLM, LLPH, POLQ, CITED2, USP24,
TEKT2, KIF20A, KLF7, NF1, H2BC12, PRAMEF17, OR6C6, H2BC26, BRD2, TBL1XR1, SP5, PEX2, CAND1, GGN, CCNC, PLAA, B4GALT3, ADAR, CUL7, NSD1, PACSIN2, MORF4L1, SP2, SMARCA4, XTBD1,
PACS2, MDM4, VPS45, HCN2, FLII, KRTCAP2, RNF145, UCN, H3C11, DIDO1, NAIP, SURF4, CIP2A, IPPK, ARHGDIA, UTP6, NFATC2IP, EAPP, SP110, GFPT1, TADA2B, H2BC5, P3H4, BLTP2, TRIP6,
UBE2S, GLRX3, UBE2Q2P16, VAPA, NMNAT1, KRAS, PAN2, AHR, SUPT20H, ANKRD22, PAQR6, MINDY2, SUCO, LTB4R2, TUB, RAB1B, ATP1B3, PPCDC, MBD2, ZNF335, TIGD1, ZDHHC16, H2BC21, CEP68, SBNO2,
SLMAP, H2AC18, NDUFS1, WDR83OS, RAC3, ZMIZ1, STUB1, TAF6L, CCNJ, AGO2, GPR137, PAGR1, SCFD2, MDC1, TADA1, STRA13, WHAMM, FANCF, MAD2L1BP, SLC38A2, KIF20B

Gene set: Ki-JK
